GO term: nuclear chromosome segregation
Species: Homo sapiens
Database: Gene Ontology annotations
Description: The process in which genetic material, in the form of nuclear chromosomes, is organized into specific structures and then physically separated and apportioned to two or more sets. Nuclear chromosome segregation begins with the condensation of chromosomes, includes chromosome separation, and ends when chromosomes have completed movement to the spindle poles.
Identifier: GO:0098813
Parent terms: is a chromosome segregation
Child terms with annotated genes: sister chromatid segregation (147); meiotic chromosome segregation (68); spindle elongation (12); chromosome movement towards spindle pole (7); metaphase chromosome alignment (90)
Aspect: biological process
Evidence codes: IBA biological aspect of ancestor; IEA electronic annotation; IMP mutant phenotype

Genes annotated directly (1):
- KLHDC8B (kelch domain containing 8B): involved in, IMP PMID:22988245; IMP PMID:23713010; IBA

Genes annotated directly: involved in, IEA (4):
SKA1, WAPL, ESPL1, TTK

Further genes annotated to more specific terms (215):
ANKRD31, KIF4A, PLK1, CHMP5, KIF2C, CLASP1, PTEN, MND1, MAP9, DLGAP5, CHAMP1, KIF25, NDC80, SYCE2, MZT1, RB1, BCCIP, PTTG1, MEIOB, KANSL3, CEP192, PHF13, DCTN2, KATNB1, PSMC3IP,
NIPBL, CHMP1B, BAG6, CCDC66, INO80, TOP2A, SPAG5, CENPF, FMN2, KIF11, GEM, KIF18B, KLHL22, H3-7, DDB1, NCAPD2, H3-3A, SYCP3, NSL1, RAB11A, M1AP, DCAF13, TEX14, WRAP73, CHMP4C,
CHMP2A, SYCE1L, RNF212, KMT5A, CHMP4B, PRDM9, MAP10, KIF2B, SPATA22, SYCP1, KIF2A, SMC4, DIS3L2, TRIP13, TRAPPC12, FANCD2, SKP1, CEP57, MAD1L1, KPNB1, SKA3, KIF14, HORMAD1, HORMAD2, MIS12,
SPC25, ZCWPW1, H3Y1, CHMP1A, RNF212B, TEX11, KIF3B, FBXO47, SACK1D, CEP57L1, SMC1A, NCAPH, AAAS, NUF2, IHO1, AKAP8L, SKA2, ZWINT, MEI4, PPP1CC, WASHC5, TEX12, SGO2, CHMP7, SPICE1,
EML4, STAG1, CDT1, CDCA8, RACGAP1, SIRT7, AKAP8, CENPA, KIF15, SMC2, PSRC1, TEX15, KIF4B, NCAPH2, STAG3, ABRAXAS2, CHMP2B, PTTG2, NUSAP1, KIF23, CLASP2, RMDN1, PMF1, SUN1, RANGRF,
H3-5, MEIKIN, UHRF1, CHEK2, SHOC1, H3Y2, KNL1, INCENP, NUP62, ANKRD53, CENPE, CHMP4BP1, ARHGEF10, SYCP2, TENT4A, AURKC, CCNB1IP1, TUBG1, RHOA, LATS1, CENPC, STAG2, CENPQ, NCAPG, CCNB1,
LSM14A, SYCE3, DSN1, KIF22, TUBG2, TPX2, ZNF207, ZW10, PRC1, MEIOC, CHMP3, BOD1, C1orf146, DMC1, SYCE1, KNTC1, SGO1, MAP1S, PTTG3P, P3H4, PIBF1, AURKB, KNSTRN, VPS4B, ABRAXAS1,
CDC23, KASH5, SPDL1, RAB24, NCAPG2, NCAPD3, BECN1, VPS4A, KANSL1, TERB1, FLNA, MSH5, TOP2B, CENPI, BUB3, TTN, KIFC1, SPC24, TUBB8, CUL3, SPIDR, RAN, PRICKLE1, CHMP6, GOLGA2,
MISP, CHMP4A, NUDC, SMC3, BIRC5, RRS1, CCDC61, MAPRE1, EML3, TERB2, C14orf39, SEH1L, MAJIN, KIF18A, PINX1
